Organism: Homo sapiens
Source: Harmonizome dataset HMDB Metabolites of Enzymes
Set type: metabolite
Association: protein-metabolite associations by manual literature curation
Measurement: association by literature curation

Genes (34):
- APOA1 (apolipoprotein A1)
- APOA4 (apolipoprotein A4)
- APOA5 (apolipoprotein A5)
- APOB (apolipoprotein B)
- APOC3 (apolipoprotein C3)
- APOE (apolipoprotein E)
- CD36 (CD36 molecule (CD36 blood group))
- CEL (carboxyl ester lipase)
- CES1 (carboxylesterase 1)
- CETP (cholesteryl ester transfer protein)
- CPT1A (carnitine palmitoyltransferase 1A)
- CPT1B (carnitine palmitoyltransferase 1B)
- CPT2 (carnitine palmitoyltransferase 2)
- DGAT1 (diacylglycerol O-acyltransferase 1)
- DGAT2 (diacylglycerol O-acyltransferase 2)
- LIPA (lipase A, lysosomal acid type)
- LIPC (lipase C, hepatic type)
- LIPE (lipase E, hormone sensitive type)
- LIPF (lipase F, gastric type)
- LIPG (lipase G, endothelial type)
- LPL (lipoprotein lipase)
- MGLL (monoglyceride lipase)
- MOGAT1 (monoacylglycerol O-acyltransferase 1)
- MOGAT2 (monoacylglycerol O-acyltransferase 2)
- MOGAT3 (monoacylglycerol O-acyltransferase 3)
- MTTP (microsomal triglyceride transfer protein)
- P4HB (prolyl 4-hydroxylase subunit beta)
- PLB1 (phospholipase B1)
- PNLIP (pancreatic lipase)
- PNLIPRP1 (pancreatic lipase related protein 1)
- PNLIPRP2 (pancreatic lipase related protein 2 (gene/pseudogene))
- PNPLA3 (patatin like domain 3, 1-acylglycerol-3-phosphate O-acyltransferase)
- PNPLA4 (patatin like domain 4, phospholipase and triacylglycerol lipase)
- SLC27A1 (solute carrier family 27 member 1)

Gene set: TG(24:0/22:4(7Z,10Z,13Z,16Z)/20:2n6)
Link: http://www.hmdb.ca/metabolites/HMDB47520
